Organism: Homo sapiens
Source: Enrichr library DSigDB
Set type: genes related to a drug: targets, kinase assay hits, perturbation signatures and literature links
Resource: http://tanlab.ucdenver.edu/DSigDB/DSigDBv1.0/

Genes (23):
- ANP32B (acidic nuclear phosphoprotein 32 family member B)
- AR (androgen receptor)
- ATM (ATM serine/threonine kinase)
- CASP3 (caspase 3)
- CASP9 (caspase 9)
- CCND1 (cyclin D1)
- CDC25B (cell division cycle 25B)
- CDKN1A (cyclin dependent kinase inhibitor 1A)
- CHEK1 (checkpoint kinase 1)
- CHEK2 (checkpoint kinase 2)
- CYP19A1 (cytochrome P450 family 19 subfamily A member 1)
- ESR1 (estrogen receptor 1)
- H2AX (H2A.X variant histone)
- MET (MET proto-oncogene, receptor tyrosine kinase)
- MYC (MYC proto-oncogene, bHLH transcription factor)
- NFE2L2 (NFE2 like bZIP transcription factor 2)
- PARP1 (poly(ADP-ribose) polymerase 1)
- SMC1A (structural maintenance of chromosomes 1A)
- SMC3 (structural maintenance of chromosomes 3)
- SP1 (Sp1 transcription factor)
- TDP1 (tyrosyl-DNA phosphodiesterase 1)
- TP53 (tumor protein p53)
- XIAP (X-linked inhibitor of apoptosis)

Set: Clofarabine CTD 00002713
